# GO0000988 protein binding transcription factor activity

Organism: Rattus norvegicus
Source: miEAA, miRWalk GO mature

microRNAs (3):
rno-miR-23b-3p, rno-miR-146a-5p, rno-miR-29a-3p
